UTP and CTP dephosphorylation II
Saccharomyces cerevisiae, YeastCyc, ConsensusPathDB

Genes (3):
- URA8 (CTP synthase URA8)
- YND1 (apyrase)
- URA7 (CTP synthase URA7)
